Disease: polydactyly
Species: Xenopus laevis
Database: Alliance of Genome Resources disease annotations
Description: A physical disorder that is characterized by the presence of more than five fingers per hand or five toes per foot.
Identifier: DOID:1148
Synonyms: hyperdactyly; polydactylia; polydactylias; polydactylies; polydactylism
Parent terms: is a physical disorder; is a Congenital Limb Deformities
Child terms with annotated genes: asphyxiating thoracic dystrophy (21); hydrolethalus syndrome (3); Desbuquois dysplasia (3); Meckel syndrome 4 (1); Meckel syndrome 13 (1); Culler-Jones syndrome (2); holoprosencephaly 9 (2); McKusick-Kaufman syndrome (1); hypoplastic or aplastic tibia with polydactyly (3); syndactyly type 4 (3); Postaxial Polydactyly (2); Preaxial Polydactyly (9); Pallister-Hall syndrome (4)
Evidence codes: IEA electronic annotation

Associated genes (8):
- max.L (MYC associated factor X L homeolog): implicated via orthology, IEA based on MAX (Hsa)
- max.S (MYC associated factor X S homeolog): implicated via orthology, IEA based on MAX (Hsa)
- map3k20.L (mitogen-activated protein kinase kinase kinase 20 L homeolog): implicated via orthology, IEA based on MAP3K20 (Hsa)
- gli3.S (GLI family zinc finger 3 S homeolog): implicated via orthology, IEA based on GLI3 (Hsa)
- gli3.L (GLI family zinc finger 3 L homeolog): implicated via orthology, IEA based on GLI3 (Hsa)
- map3k20.S (mitogen-activated protein kinase kinase kinase 20 S homeolog): implicated via orthology, IEA based on MAP3K20 (Hsa)
- shh.S (sonic hedgehog S homeolog): implicated via orthology, IEA based on SHH (Hsa)
- shh.L (sonic hedgehog L homeolog): implicated via orthology, IEA based on SHH (Hsa)

Further genes annotated to more specific terms (37):
cant1.L, cep120.L, cep290.L, dync2h1.L, dync2li1.S, dynlt2b.L, dynlt2b.S, fgf4.L, fgf4.S, gli1.L, gli1.S, gli2.L, gli2.S, hoxa13.L, hoxa13.S, hyls1.L, hyls1.S, ift140.L, ift172.L, ift43.L, ift52.L, ift80.L, ift81.L, ift81.S, intu.S,
KIAA0586.L, KIAA0753.S, kif7.L, lmbr1.L, mkks.L, nek1.L, nek1.S, tmem107.L, ttc21b.L, wdr35.S, xylt1.L, xylt1.S
